Organism: Homo sapiens
Source: miEAA, NPInter precursor

microRNAs (1):
hsa-mir-30c-1

microRNA set: LACE1
